Organism: Homo sapiens
Source: miEAA, GO Annotations indirect mature

microRNAs (2):
hsa-miR-142-3p hsa-miR-335-5p

microRNA set: somite rostral/caudal axis specification (GO:0032525)
